Organism: Schizosaccharomyces pombe
Source: PomBase single-locus phenotype annotations

Genes whose perturbation gives this phenotype (1):
- teb1 (Myb family telomere binding protein): teb1-1 (amino_acid_mutation, Not assayed or wild type, transcript expression level) PMID:23314747

Phenotype: decreased level of iron homeostasis gene mRNA during vegetative growth
A cell phenotype observed in the vegetative growth phase of the life cycle in which the amount of one or more iron homeostasis RNAs measured in a cell is lower than normal (i.e. lower than observed in wild-type cells). Iron homeostasis RNAs are transcribed from genes whose products are involved in iron homeostasis.
Identifier: FYPO:0004905
Synonyms: decreased level of iron homeostasis gene RNA during vegetative growth; decreased level of iron homeostasis gene transcripts during vegetative growth; reduced level of iron homeostasis gene mRNA during vegetative growth
Parent terms: is a decreased RNA level during vegetative growth
